Organism: Mus musculus
Source: Gene Ontology annotations
Aspect: molecular function
Evidence codes: IBA biological aspect of ancestor; IDA direct assay; IEA electronic annotation; IMP mutant phenotype; ISO sequence orthology; ISS sequence or structural similarity

Genes annotated directly (12):
- Trpc3 (transient receptor potential cation channel, subfamily C, member 3): enables, ISS; IBA; IEA; ISO
- Orai3 (ORAI calcium release-activated calcium modulator 3): enables, IBA; IEA; ISO
- Trpc4 (transient receptor potential cation channel, subfamily C, member 4): enables, IMP PMID:11175743; IMP (occurs in mesangial cell) PMID:15044151; IBA; IEA; 1 more
- Trpc1 (transient receptor potential cation channel, subfamily C, member 1): enables, IMP (occurs in acinar cell; occurs in submandibular gland) PMID:17956991; ISS; IBA; ISO; 2 more
- Trpc2 (transient receptor potential cation channel, subfamily C, member 2): enables, IDA PMID:10051594; IBA
- Trpc5 (transient receptor potential cation channel, subfamily C, member 5): enables, IBA
- Orai1 (ORAI calcium release-activated calcium modulator 1): enables, IMP (part of phospholipase C-activating G protein-coupled receptor signaling pathway) PMID:31664108; ISS; IBA; ISO; 4 more
- Stim1 (stromal interaction molecule 1): enables, ISO
- Trpc7 (transient receptor potential cation channel, subfamily C, member 7): enables, IBA
- Trpc6 (transient receptor potential cation channel, subfamily C, member 6): enables, IDA PMID:8646775; IBA
- Stim2 (stromal interaction molecule 2): enables, ISS; IEA; ISO
- Orai2 (ORAI calcium release-activated calcium modulator 2): enables, IBA; IEA; ISO

Shown not to apply (1):
- Trpc2 : enables, IDA PMID:10998353

GO term: store-operated calcium channel activity
A ligand-gated ion channel activity which transports calcium in response to emptying of intracellular calcium stores.
Identifier: GO:0015279
Parent terms: is a calcium channel activity
